Organism: Danio rerio
Source: Alliance of Genome Resources curated wild-type expression
Aspect: zebrafish anatomy

Genes expressed here (34):
- msi1b (musashi RNA binding protein 1b): (Adult, RNA in situ) PMID:23723983
- otx1 (orthodenticle homeobox 1): (Segmentation:14-19 somites, RNA in situ) PMID:8619954
- pink1 (PTEN induced kinase 1): (Adult, immunohistochemistry) PMID:18701682
- wu:fb81g07: (Pharyngula:Prim-25, RNA in situ)
- shha (sonic hedgehog signaling molecule a): (Hatching:Long-pec, RNA in situ) PMID:27317806
- fdx1b (ferredoxin 1b): (Adult, RNA in situ) PMID:29486070
- plxna2 (plexin A2): (Pharyngula:Prim-25, RNA in situ) PMID:29107805
- cyp19a1b (cytochrome P450 family 19 subfamily A member 1b): (Adult, RNA in situ) PMID:15474538
- cyp11a1.2 (cytochrome P450 family 11 subfamily A member 1, tandem duplicate 2): (Adult, RNA in situ) PMID:29486070
- cndp1 (carnosine dipeptidase 1): (Hatching:Long-pec, RNA in situ); (Larval:Protruding-mouth, RNA in situ)
- alpl (alkaline phosphatase, biomineralization associated): (Adult, RNA in situ) PMID:32770041
- hsd3b2 (hydroxy-delta-5-steroid dehydrogenase, 3 beta- and steroid delta-isomerase 2): (Adult, RNA in situ) PMID:29486070
- pnrc2 (proline-rich nuclear receptor coactivator 2): (Pharyngula:Prim-25, RNA in situ)
- hsd3b1 (hydroxy-delta-5-steroid dehydrogenase, 3 beta- and steroid delta-isomerase 1): (Adult, RNA in situ) PMID:29486070
- fdx1 (ferredoxin 1): (Adult, RNA in situ) PMID:29486070
- ascl1b (achaete-scute family bHLH transcription factor 1b): (Adult, RNA in situ) PMID:21452233
- appa (amyloid beta precursor protein a): (Pharyngula:Prim-15, RNA in situ) PMID:34580355
- ascl1a (achaete-scute family bHLH transcription factor 1a): (Adult, RNA in situ) PMID:21452233
- hmgb1a (high mobility group box 1a): (Pharyngula:Prim-5, immunohistochemistry) PMID:21527633
- otpb (orthopedia homeobox b): (Hatching:Long-pec, RNA in situ) PMID:27317806
- cyp11c1 (cytochrome P450, family 11, subfamily C, polypeptide 1): (Adult, RNA in situ) PMID:29486070
- rax (retina and anterior neural fold homeobox): (Larval:Protruding-mouth, RNA in situ) PMID:28334933; (Hatching:Long-pec, RNA in situ) PMID:27317806; 2 more
- pmchl (pro-melanin-concentrating hormone, like): (Hatching:Long-pec, RNA in situ) PMID:19827161
- appb (amyloid beta precursor protein b): (Pharyngula:Prim-15, RNA in situ) PMID:34580355
- pth2 (parathyroid hormone 2): (Pharyngula:Prim-25, RNA in situ)
- neurog1 (neurogenin 1): (Adult, RNA in situ) PMID:21452233
- fat1a (FAT atypical cadherin 1a): (Pharyngula:High-pec, RNA in situ) PMID:15749076
- cyp11a1.1 (cytochrome P450 family 11 subfamily A member 1, tandem duplicate 1): (Adult, RNA in situ) PMID:29486070
- stau1 (staufen double-stranded RNA binding protein 1): (Pharyngula:Prim-5, RNA in situ) PMID:15567725; (Segmentation:20-25 somites, RNA in situ) PMID:15567725
- her4.1 (hairy-related 4, tandem duplicate 1): (Adult, RNA in situ) PMID:21452233
- cyp17a2 (cytochrome P450, family 17, subfamily A, polypeptide 2): (Adult, RNA in situ) PMID:29486070
- cyp21a2 (cytochrome P450 family 21 subfamily A member 2): (Adult, RNA in situ) PMID:29486070
- cyp17a1 (cytochrome P450 family 17 subfamily A member 1): (Adult, RNA in situ) PMID:29486070
- tgfa (transforming growth factor, alpha): (Larval:Day 5, RNA in situ) PMID:28648499

Further genes annotated to more specific terms (28):
- hrh3 (histamine receptor H3)
- clu (clusterin)
- septin8b (septin 8b)
- mdka (midkine a)
- wnt16 (wingless-type MMTV integration site family, member 16)
- lef1 (lymphoid enhancer binding factor 1)
- hdc (histidine decarboxylase)
- sox3 (SRY-box transcription factor 3)
- pgr (progesterone receptor)
- hes1 (hes family bHLH transcription factor 1)
- mdkb (midkine b)
- hes4 (hes family bHLH transcription factor 4)
- etv5b (ETS variant transcription factor 5b)
- slc18a2 (solute carrier family 18 member 2)
- mir92b (microRNA 92b)
- septin8a (septin 8a)
- itgav (integrin subunit alpha V)
- prune2 (prune homolog 2 with BCH domain)
- slco1c1 (solute carrier organic anion transporter family, member 1C1)
- atxn7 (ataxin 7)
- wnt11 (wingless-type MMTV integration site family, member 11)
- her15.2 (hairy and enhancer of split-related 15, tandem duplicate 2)
- fezf2 (FEZ family zinc finger 2)
- dusp6 (dual specificity phosphatase 6)
- nts (neurotensin)
- her8a (hairy-related 8a)
- nos1 (nitric oxide synthase 1 (neuronal))
- wnt8b (wingless-type MMTV integration site family, member 8b)

Structure: third ventricle
Fluid-filled brain cavity.
Identifier: ZFA:0000161
Synonyms: 3rd ventricle; diencephalic ventricle; diencephalic vesicle; ventriculus diencephali
Parent terms: is a anatomical entity; is a multi-tissue structure; part of diencephalon; part of ventricular system
Child terms with annotated genes: lateral recess (27); choroid plexus third ventricle (1); posterior recess (28)
